Organism: Homo sapiens
Source: miEAA, NPInter mature

microRNAs (54):
- hsa-miR-1179
- hsa-miR-1183
- hsa-miR-125a-3p
- hsa-miR-125b-1-3p
- hsa-miR-1261
- hsa-miR-1270
- hsa-miR-1283
- hsa-miR-1297
- hsa-miR-16-2-3p
- hsa-miR-187-3p
- hsa-miR-195-3p
- hsa-miR-23b-3p
- hsa-miR-26a-2-3p
- hsa-miR-26b-3p
- hsa-miR-300
- hsa-miR-3065-3p
- hsa-miR-30a-3p
- hsa-miR-30b-3p
- hsa-miR-30c-1-3p
- hsa-miR-30d-3p
- hsa-miR-30e-3p
- hsa-miR-3121-3p
- hsa-miR-3138
- hsa-miR-3163
- hsa-miR-338-3p
- hsa-miR-369-3p
- hsa-miR-374a-3p
- hsa-miR-374b-3p
- hsa-miR-381-3p
- hsa-miR-409-3p
- hsa-miR-4266
- hsa-miR-4282
- hsa-miR-4319
- hsa-miR-452-3p
- hsa-miR-498-5p
- hsa-miR-513a-3p
- hsa-miR-520d-3p
- hsa-miR-524-3p
- hsa-miR-544a
- hsa-miR-548a-3p
- hsa-miR-548e-3p
- hsa-miR-548f-3p
- hsa-miR-548g-3p
- hsa-miR-548x-3p
- hsa-miR-590-3p
- hsa-miR-620
- hsa-miR-655-3p
- hsa-miR-659-3p
- hsa-miR-670-3p
- hsa-miR-7-1-3p
- hsa-miR-7-2-3p
- hsa-miR-889-3p
- hsa-miR-9-3p
- hsa-miR-943

microRNA set: PI4K2B
